Invasive Streptococcus pneumoniae disease
Homo sapiens, Enrichr library DisGeNET

Set type: genes associated with a disease
Resource: https://www.disgenet.org

Genes (35):
- BRD4 (bromodomain containing 4)
- CAP1 (cyclase associated actin cytoskeleton regulatory protein 1)
- CCL2 (C-C motif chemokine ligand 2)
- CCL5 (C-C motif chemokine ligand 5)
- CD46 (CD46 molecule)
- CTAA1 (cataract, anterior polar 1)
- FAS (Fas cell surface death receptor)
- FCN2 (ficolin 2)
- HACD1 (3-hydroxyacyl-CoA dehydratase 1)
- IGHV1-69 (immunoglobulin heavy variable 1-69)
- IGHV3-21 (immunoglobulin heavy variable 3-21)
- IKBKG (inhibitor of nuclear factor kappa B kinase regulatory subunit gamma)
- IL1B (interleukin 1 beta)
- IL1R1 (interleukin 1 receptor type 1)
- IL1RN (interleukin 1 receptor antagonist)
- IL4 (interleukin 4)
- IRAK4 (interleukin 1 receptor associated kinase 4)
- LNPEP (leucyl and cystinyl aminopeptidase)
- MBL2 (mannose binding lectin 2)
- MBL3P (mannose-binding lectin family member 3, pseudogene)
- MYD88 (MYD88 innate immune signal transduction adaptor)
- NFKB1 (nuclear factor kappa B subunit 1)
- NFKBIA (NFKB inhibitor alpha)
- NFKBIB (NFKB inhibitor beta)
- NFKBIE (NFKB inhibitor epsilon)
- PTAFR (platelet activating factor receptor)
- SELPLG (selectin P ligand)
- SERPINB6 (serpin family B member 6)
- SFTPA1 (surfactant protein A1)
- SFTPA2 (surfactant protein A2)
- SFTPB (surfactant protein B)
- SFTPD (surfactant protein D)
- SORBS1 (sorbin and SH3 domain containing 1)
- TLR3 (toll like receptor 3)
- TONSL (tonsoku like, DNA repair protein)
